cerebral arterial disease
Rattus norvegicus, Rat Genome Database disease ontology annotations

Pathological conditions of intracranial ARTERIES supplying the CEREBRUM. These diseases often are due to abnormalities or pathological processes in the ANTERIOR CEREBRAL ARTERY; MIDDLE CEREBRAL ARTERY; and POSTERIOR CEREBRAL ARTERY.

Identifier: DOID:3527
Synonyms: cerebral arterial diseases; Cerebral Artery Disease; Cerebral Artery Diseases
Parent terms: is a artery disease; is a intracranial arterial disease
Child terms with annotated genes: cerebral artery occlusion (1); intracranial aneurysm (42); Moyamoya disease (11); CADASIL (2); middle cerebral artery infarction (206); cerebral amyloid angiopathy (12)
Evidence codes: ISO sequence orthology

Genes annotated directly (2):
- Notch3 (notch receptor 3): ISO from ClinVar PMID:22639698
- Csf1r (colony stimulating factor 1 receptor): ISO from ClinVar

Further genes annotated to more specific terms (253):
Smox, Sphk2, Cd86, Xdh, Htra2, Vwf, Timp1, Stat3, Icam1, Epo, Grpel1, Htra1, Il13, Cyp2e1, Cxcl10, Slc2a1, Prkcg, Cd36, Ctss, Epn1, Bad, Ngf, Col1a2, Il6, Smo,
Aifm1, Mir29b1, Crp, Aoc3, Nae1, Arc, Thsd1, Gsn, Mag, Fadd, Becn1, Ace2, C1qtnf6, Adora1, Cdk5, Slc12a2, Rnf213, Hspd1, Nos1, Nefl, Cxcl2, Tgfb1, Has2, Psen1, Ccl2,
Gapdh, Il5, Egr4, Hvcn1<em2Mcwi>, Ccn1, Hif1a, Eif2s1, Dnmt1, Fgf21, Pkd2, Cfhr1, Ephb2, Dicer1, Junb, Pkhd1, Slc1a2, C3, Apaf1, Gabra6, Bcan, Mir145, Bax, Timp2, Runx1, Ak1,
Csf3, Sox17, Sirt1, Cxcr2, Nos2, Acta2, Itm2b, Pld1, Il11, Creb1, Serpine1, Pdgfra, Grin3b, Nampt, Cst3, H19, Crh, Tbc1d2, Polb, Mmp2, Il10, Inhba, Dynll1, Mir126b, Casp9,
Casp6, Vcan, Lig3, Mir143, Cldn5, Hmox1, Vegfa, Casp3, Alb, Nox1, Trem1, Hdac4, Alox5, Ctsk, Nfkbia, Dnmt3a, Bcl2, Ghsr, Gucy1a1, Bdnf, Mir132, Nqo1, Nos3, Sod2, Grn,
Reln, Olr1, Serpinf1, Ptprz1, Abcc8, Atf3, Pdgfrb, Gsk3b, Aqp4, Mapk1, Nefh, Ercc6, Nrg1, Hvcn1, Upp1, Shh, Epcam, Nod2, Kmt2d, Mmp14, Ace, F11, Kcnn4, Grin1, Rpl28,
Acvr2b, Col22a1, Mir140, Park7, Fmnl2, Ager, S100b, F12, Ncam1, Sptlc1, Igf1, Hdac5, Mapt, Il1b, Mtor, RT1-CE16, Calca, Gap43, Ireb2, F2, Tlr4, S100a5, Hp, Ngfr, Il4,
Agt, Ncf1, Tlr2, Il22, Glul, Apoa1, Il6st, Mir107, Eng, Il1rn, Slc9a1, Mapk3, Phactr1, Rgma, Parp1, Plau, Ntrk2, Camk2a, Ghrl, Mme, Pawr, Hdac2, Cxcr3, Bnip3l, Ap2b1,
Sod1, Rbfox3, Plat, Nefm, Ctsb, Crtc1, Elane, Bnip3, Acvr1, Slpi, Ccr1, Nfe2l2, Mt3, Hspa4, Hmgb1, Tnf, Edn1, Ikbkb, Egr1, Hamp, Serpinh1, Pkd1, Irf4, Zfp658, Grin2b,
Hdac9, Mmp9, Grin2a, Apoe, Klf5, Il6r, Ina, Snap91, Grin3a, Egr2, Gdnf, App, Fgf2, Tnfaip6, Mir210, Eln, Myocd, Mir494, Th, Tnfrsf1a, Ogg1, Ano1, Gch1, Mir19a, Fos,
Proc, Ccl7, Xrcc1
